# Hemochromatosis type 4

Organism: Homo sapiens
Source: Enrichr library Rare Diseases GeneRIF Gene Lists
Set type: genes associated with a disease
Resource: https://www.ncbi.nlm.nih.gov/gene/about-generif

Genes (42):
- NOS3 (nitric oxide synthase 3)
- NEO1 (neogenin 1)
- ALAS2 (5'-aminolevulinate synthase 2)
- HBB (hemoglobin subunit beta)
- HJV (hemojuvelin BMP co-receptor)
- HFE (homeostatic iron regulator)
- HMOX1 (heme oxygenase 1)
- TFRC (transferrin receptor)
- B2M (beta-2-microglobulin)
- UNC13D (unc-13 homolog D)
- APOE (apolipoprotein E)
- COL3A1 (collagen type III alpha 1 chain)
- ITGB3 (integrin subunit beta 3)
- PCSK7 (proprotein convertase subtilisin/kexin type 7)
- FGFR4 (fibroblast growth factor receptor 4)
- KRT18 (keratin 18)
- SERPINA1 (serpin family A member 1)
- SMAD7 (SMAD family member 7)
- SERPINE1 (serpin family E member 1)
- KRT8 (keratin 8)
- SPINK1 (serine peptidase inhibitor Kazal type 1)
- SLC11A2 (solute carrier family 11 member 2)
- BMP2 (bone morphogenetic protein 2)
- PROCR (protein C receptor)
- TF (transferrin)
- PIN1 (peptidylprolyl cis/trans isomerase, NIMA-interacting 1)
- AGTR1 (angiotensin II receptor type 1)
- SMAD6 (SMAD family member 6)
- FGB (fibrinogen beta chain)
- CYBA (cytochrome b-245 alpha chain)
- TLR9 (toll like receptor 9)
- MTHFR (methylenetetrahydrofolate reductase)
- SLC40A1 (solute carrier family 40 member 1)
- SEC23B (SEC23 homolog B, COPII component)
- TLR4 (toll like receptor 4)
- TFR2 (transferrin receptor 2)
- MSTN (myostatin)
- ACE (angiotensin I converting enzyme)
- F5 (coagulation factor V)
- HAMP (hepcidin antimicrobial peptide)
- NOD2 (nucleotide binding oligomerization domain containing 2)
- COL5A2 (collagen type V alpha 2 chain)
